Organism: Mus musculus
Source: Alliance of Genome Resources disease annotations
Evidence codes: TAS traceable author statement

Associated genes (1):
- Fgl2 (fibrinogen-like protein 2): implicated, TAS (Fgl2<tm1Pam>) PMID:18097026

Disease: autoimmune glomerulonephritis
An autoimmune disease of urogenital tract that is located in the renal glomerulus.
Identifier: DOID:0040094
Parent terms: is a autoimmune disease of urogenital tract
